# DNAJC27-AS1

Organism: Homo sapiens
Source: Enrichr library lncHUB lncRNA Co-Expression
Set type: genes whose expression correlates most with the named gene across public RNA-seq samples
Resource: https://amp.pharm.mssm.edu/lnchub/

Genes (100):
- LRTOMT (leucine rich transmembrane and O-methyltransferase domain containing)
- C11orf71 (chromosome 11 open reading frame 71)
- ACYP2 (acylphosphatase 2)
- TLCD5 (TLC domain containing 5)
- SMIM11B
- KAT5 (lysine acetyltransferase 5)
- GABARAPL2 (GABA type A receptor associated protein like 2)
- WBP1 (WW domain binding protein 1)
- STKLD1 (serine/threonine kinase like domain containing 1)
- IGIP (IgA inducing protein)
- DEAF1 (DEAF1 transcription factor)
- SLC25A26 (solute carrier family 25 member 26)
- FAM228B (family with sequence similarity 228 member B)
- SHC2 (SHC adaptor protein 2)
- ZNF853 (zinc finger protein 853)
- BAD (BCL2 associated agonist of cell death)
- CIRBP (cold inducible RNA binding protein)
- FAM229B (family with sequence similarity 229 member B)
- C11orf68 (chromosome 11 open reading frame 68)
- NICN1 (nicolin 1, tubulin polyglutamylase complex subunit)
- CYB5D2 (cytochrome b5 domain containing 2)
- ZFP2 (ZFP2 zinc finger protein)
- TCEAL2 (transcription elongation factor A like 2)
- TCEAL3 (transcription elongation factor A like 3)
- PPP5D1P (PPP5 tetratricopeptide repeat domain containing 1, pseudogene)
- CCDC106 (coiled-coil domain containing 106)
- ZNF843 (zinc finger protein 843)
- THRA (thyroid hormone receptor alpha)
- ZSCAN18 (zinc finger and SCAN domain containing 18)
- CDKL3 (cyclin dependent kinase like 3)
- HDHD2 (haloacid dehalogenase like hydrolase domain containing 2)
- FBXW4 (F-box and WD repeat domain containing 4)
- APBB1 (amyloid beta precursor protein binding family B member 1)
- RIC3 (RIC3 acetylcholine receptor chaperone)
- POMT1 (protein O-mannosyltransferase 1)
- SALL2 (spalt like transcription factor 2)
- COA5 (cytochrome c oxidase assembly factor 5)
- TBC1D17 (TBC1 domain family member 17)
- LYRM9 (LYR motif containing 9)
- ZNF821 (zinc finger protein 821)
- DNAJB2 (DnaJ heat shock protein family (Hsp40) member B2)
- GRIK4 (glutamate ionotropic receptor kainate type subunit 4)
- MORN4 (MORN repeat containing 4)
- SIRT3 (sirtuin 3)
- TCEA2 (transcription elongation factor A2)
- VAMP2 (vesicle associated membrane protein 2)
- POU6F1 (POU class 6 homeobox 1)
- ZBED11 (zinc finger BED-type containing 11)
- DNAJC18 (DnaJ heat shock protein family (Hsp40) member C18)
- CUEDC2 (CUE domain containing 2)
- LRRC27 (leucine rich repeat containing 27)
- ATP6V0E2 (ATPase H+ transporting V0 subunit e2)
- SMIM11 (small integral membrane protein 11)
- MDP1 (magnesium dependent phosphatase 1)
- FBXO44 (F-box protein 44)
- HSD11B1L (hydroxysteroid 11-beta dehydrogenase 1 like)
- GTF2IRD2 (GTF2I repeat domain containing 2)
- ZNF425 (zinc finger protein 425)
- RAB41 (RAB41, member RAS oncogene family)
- TZMP1 (transition zone microprotein 1)
- TTLL1 (TTL family tubulin polyglutamylase complex subunit L1)
- WBP2 (WW domain binding protein 2)
- CRTC1 (CREB regulated transcription coactivator 1)
- DCAKD (dephospho-CoA kinase domain containing)
- MCRIP1 (MAPK regulated corepressor interacting protein 1)
- ARMC12 (armadillo repeat containing 12)
- NCAM1 (neural cell adhesion molecule 1)
- SNRPN (small nuclear ribonucleoprotein polypeptide N)
- MAPK8IP1 (mitogen-activated protein kinase 8 interacting protein 1)
- RNF208 (ring finger protein 208)
- ZNF32 (zinc finger protein 32)
- GABARAP (GABA type A receptor-associated protein)
- BEX3 (brain expressed X-linked 3)
- TMEM42 (transmembrane protein 42)
- TMEM8B (transmembrane protein 8B)
- UCK1 (uridine-cytidine kinase 1)
- TMEM222 (transmembrane protein 222)
- SNURF (SNRPN upstream open reading frame)
- YPEL1 (yippee like 1)
- SRGAP3 (SLIT-ROBO Rho GTPase activating protein 3)
- MPI (mannose phosphate isomerase)
- RNASEH2C (ribonuclease H2 subunit C)
- ENDOV (endonuclease V)
- ZNF135 (zinc finger protein 135)
- FMC1 (formation of mitochondrial complex V assembly factor 1)
- ZSCAN1 (zinc finger and SCAN domain containing 1)
- INO80B-WBP1 (INO80B-WBP1 readthrough (NMD candidate))
- ARIH2OS (ARIH2 opposite strand lncRNA)
- SMDT1 (single-pass membrane protein with aspartate rich tail 1)
- ELAC1 (elaC ribonuclease Z 1)
- KYAT1 (kynurenine aminotransferase 1)
- FIS1 (fission, mitochondrial 1)
- PHF21B (PHD finger protein 21B)
- ARL3 (ARF like GTPase 3)
- BEX4 (brain expressed X-linked 4)
- NSMCE1 (NSE1 component of SMC5/6 complex)
- FAM13C (family with sequence similarity 13 member C)
- SERP2 (stress associated endoplasmic reticulum protein family member 2)
- BRD3OS (BRD3 opposite strand)
- SAMD14 (sterile alpha motif domain containing 14)
